Organism: Candida tropicalis MYA-3404
Source: Gene Ontology annotations
Aspect: molecular function
Evidence codes: IEA electronic annotation

Genes annotated directly (1):
- ARO1 (Aro1p): enables, IEA

GO term: 3-phosphoshikimate 1-carboxyvinyltransferase activity
Catalysis of the reaction: 3-phosphoshikimate + phosphoenolpyruvate = 5-O-(1-carboxyvinyl)-3-phosphoshikimate + phosphate.
Identifier: GO:0003866
Parent terms: is a transferase activity, transferring alkyl or aryl (other than methyl) groups
